Medial geniculate complex, ventral part
Mus musculus, Enrichr library Allen Brain Atlas

Set type: genes expressed above or below the brain average in a brain structure
Resource: http://www.brain-map.org/

Up-regulated or higher (301):
Abhd12b, Acot1, Acot4, Acot8, Acsm5, Actl9, Adamts14, Adamts15, Adamts19, Adarb1, Adarb2, Adgrf5, Agfg1, Ak4, Amn, Ap3d1, Arl1, Arr3, Asf1a, Atm, Avpi1, B3galt2, Bcl7c, Bhlha9, Bnipl,
Bok, Btbd9, Btc, C1ORF123, C21ORF91, Cacna1c, Calcb, Carmil1, Ccdc121, Ccdc136, CCDC169-SOHLH2, Ccdc85a, Ccno, Cd93, Cdh5, Cdh9, Cdnf, Cel, Ckap4, Clec10a, Clk4, Clmn, Clvs2, Col1a1, Col1a2,
Cops7b, Crispld1, Crlf1, Gip, Ctla4, Ctnnd1, Ctsf, Cyp7b1, Cysltr2, Cytip, Dcakd, Dgka, Cit, Dio2, Dnajc5b, Dpy19l2, Dsp, Dusp18, Eef1akmt2, Egr4, Eif5a, Eml3, Emx1, Ero1b, Ets1,
Etv2, Fam110c, Far2, Fbxl21, Fem1c, Fermt1, Fgfbp3, Fkbp5, Foxd1, Fuz, Fyco1, Gabra5, Gabrd, Gata3, Gbp6, Gdap2, Rgs16, Ggt7, Ghdc, Gjb3, Gjc1, Gjd4, Glis3, Gnat1, Gng5,
Gnrh1, Gpc4, Gpha2, Gpr12, Gpr3, Grb14, Grm1, Grxcr1, Haus6, Hdac10, Hephl1, Hic1, Hoxd4, Hs2st1, Ifit2, Igf2, Il18r1, Il1r1, Il20rb, Il27ra, Il5, Il9r, Inpp4b, Irag1, Irf2,
Irf6, Kcnc2, Kcng3, KIAA1804, Klhl25, Klrb1, Knl1, Krt27, Krt8, Lat, Lef1, LHFP, Lhx4, Lrtm2, Ly6g5b, Mad2l1, Med12, Mef2a, Mfap3, Mfap5, Mindy3, Mmd2, Mmgt1, Mri1, Mrps11,
Mrps28, Mtfp1, Mustn1, Myom1, Nans, Nedd9, Nfkbil1, Nlrp4e, Npas4, Nr3c2, Ntng1, Nup37, Nyx, OR2T8, Or4k2, Or4q3, Or6s1, OR8H1, Or8i2, Osmr, Pabpc1, Pakap, Palld, Pcdha2, Pdcd1lg2,
Pdp1, Pex26, Pgm5, Phex, Pkdrej, Pkia, Pkp2, Plekhg1, Plxnc1, Pnma3, Pnpla1, Pou4f3, Ppm1m, Ppp1r27, Ppp2r5d, Prdm5, Prdm6, Prkcd, Prss58, Psmd6, Ptpn3, Ptpn4, Rab37, Rasgrp4, Rasl10a,
Reep2, Rev1, Rfesd, Rgs8, Rhbg, Rhcg, Rnase12, Rora, Rpl11, Rpl18a, Rrad, Rras2, SAA2-SAA4, Samd5, Scaf11, Scarb1, Sec24d, Sema5a, Sema6a, Septin10, Serpinb13, Serpinb2, Sfmbt2, Sh3bp5, Sh3d19,
Sh3tc2, Shisa6, Shisa9, Shisal1, Sipa1l3, Siral2, Sla2, Slamf6, Slc13a3, Slc22a13, Slc22a6, Slc25a41, Slc25a45, Slc29a1, Slc29a4, Slc35e4, Slc39a6, Slc44a5, Slc6a13, Slc6a20b, SLCO1B3, Slitrk6, Socs6, Spata4, Spn,
Sra1, Srgap1, St14, St7, Stxbp6, Surf6, Syt9, Tacc3, Tafa4, Tanc1, Tbc1d22a, Tbck, Tcf7l2, Tdo2, Tdrd5, Teddm1a, Telo2, Thbs3, Thpo, Tie1, Tle1, Tmem52, Tnfaip8l3, Tnfrsf25, Tnmd,
Tnnt1, Tomm6, Tprg1, Trim26, Tspan14, Ugt1a1, Ugt2a1, Uhrf2, Unc13c, Usp26, Usp36, Usp51, Vangl1, Vgll2, Vps72, Vsig8, Vwa3b, Wdr38, Wfdc8, Wnt3a, Ybey, Zfp804a, Zmat4, ZNF35, ZNF384,
Zp3

Down-regulated or lower (300):
Aaas, Aarsd1, Abhd11, Abhd8, Acp6, Acrbp, Adgrl2, Adora3, Akr1b1, Akr1d1, Ankfn1, Anks3, Apc2, Ark2c, Arl6, Arnt2, Atg7, Atox1, Avpr1a, Bace1, Bbs5, Bean1, Bex3, Birc5, Bmp10,
Brca2, Brd3, Bsdc1, C11ORF73, C16ORF54, C20ORF194, C4ORF46, Camsap3, Casc3, Ccnh, Cct6a, Cdc34, Cdc50b, Cdk15, Cdk2ap1, Cdkn1a, Ceacam19, Cetn3, Cftr, Chaf1b, Chsy3, Cideb, Cln6, Commd10, Cops3,
Cpne1, Cpne3, Cpxm1, Cryba2, Crybg2, Csnk1g2, Ctdp1, Cul4a, Cul4b, Cyb561d2, Cyb5d1, Dach2, Dand5, Depdc7, Deptor, Dio1, Dnaaf11, Dnaaf5, Dnmt3a, Dpysl2, Drc3, Dydc2, E2f3, Eaf2, Ebi3,
Edem1, Eef1e1, Elmod2, Elp3, Emilin3, Ensa, ERVFRD-1, Etfdh, Fads3, Fam168b, Fam53c, Fcf1, Fcna, Fech, Fgf23, Fhad1, Fig4, Fkbp3, Flrt1, Fosl1, Fpgs, Ftmt, Gabarap, Gabra3, Gatad1,
Gc, Gdf3, Gimap4, Gkap1, Golga5, Gpr62, Gpr75, Gpr85, Gprc5b, Grem1, Grhl2, Gtse1, Gys1, Hck, Hdac3, Hexim2, Hibch, Hif1a, Hmgxb3, Hoxb6, Hpcal1, Htatip2, Ift27, Il20, Irgc,
Isg15, Itfg2, Itga10, Itga2b, Kcnip1, Kcnt1, Kctd8, Klhl14, Lars2, Letm2, Lin28b, Liph, Lmna, LOC101929469, Lrrc4b, Lsm10, Mab21l1, Mcm3ap, Med18, Mesd, Mettl14, Mgarp, Miga1, Minar1, Minpp1,
Mlana, Mmp7, Mospd3, Mrps2, Mrps23, Mrps6, Msl1, Mto1, Mtor, Mvk, Myo10, N4bp3, Nanos3, Nap1l4, Nat10, Ncoa7, Ndufb4, Nme2, Nme5, Nodal, Npb, Npr3, Nrg4, Nsun6, Nt5dc1,
Ntaq1, Olfm2, Omg, Or1d2, Or4k5, Or4n5, P2ry14, Pak1ip1, Patz1, Pigf, Phb1, Phox2a, Plg, Plk3, Pmepa1, Ppih, Ppp2r2b, Prkn, Prmt3, Psmd8, Psmf1, Ralb, Rassf2, Rd3, Rfc3,
Rhbdl3, Riox2, Rnaseh1, Rnf115, Rpp21, Rps6ka6, Rragc, Rubcnl, Scamp3, Scnn1g, Sdf4, Sec24c, Sgsm3, Sh3pxd2a, Slbp, Slc17a2, Slc1a4, Slc20a1, Slc25a25, Slc26a8, Slc33a1, Slc5a1, Slc61a1, Slc72a1, Slc7a5,
Slpi, Smpdl3a, Snapc1, Snrnp35, Snx13, Socs5, Sox5, Spcs2, Specc1l, Srbd1, Srd5a3, St6galnac1, St6galnac4, Stag2, Stambpl1, Stk11ip, Stk40, Stx16, Stxbp1, Sync, Syt4, Tapbp, TAS2R16, Tasp1, Tbc1d23,
Tbx3, Tcf15, Tcp11l1, Thtpa, Thumpd2, Tigd3, Tmed3, Tmed4, Tmem132d, Tmem185a, TNFRSF10A, Tnfrsf14, Tnpo1, Top2b, Trpm5, Trpm7, Tsc22d1, Tspan15, Ttk, Ttc9c, Ttl, Tyw2, Tyw3, Ube2n, Ubl5,
Ubqln2, Ubxn6, Ugp2, Upb1, Uso1, Usp47, Usp50, Utrn, Vamp5, Vapa, Vars1, Vat1l, Vegfb, Wdpcp, Wdtc1, Xirp2, Xkr6, Xpnpep2, Yars2, Zfand2a, Zfp628, Zfp661, Zfp879, Zmpste24, ZNF395
